Curated Gene Ontology annotations of one organism
Evidence codes: EXP inferred from experiment

mitochondrion (cellular component, GO:0005739)
- P80647 (Dihydrolipoyl dehydrogenase): located in, EXP PMID:9030666

dihydrolipoyl dehydrogenase (NADH) activity (molecular function, GO:0004148)
- P80647: enables, EXP PMID:9030666

Organism: Hymenolepis diminuta
